TG(16:1(9Z)/22:2(13Z,16Z)/20:5(5Z,8Z,11Z,14Z,17Z))
Homo sapiens, Harmonizome dataset HMDB Metabolites of Enzymes

Link: http://www.hmdb.ca/metabolites/HMDB48871
Set type: metabolite
Association: protein-metabolite associations by manual literature curation
Measurement: association by literature curation

Genes (34):
- APOA1 (apolipoprotein A1)
- APOA4 (apolipoprotein A4)
- APOA5 (apolipoprotein A5)
- APOB (apolipoprotein B)
- APOC3 (apolipoprotein C3)
- APOE (apolipoprotein E)
- CD36 (CD36 molecule (CD36 blood group))
- CEL (carboxyl ester lipase)
- CES1 (carboxylesterase 1)
- CETP (cholesteryl ester transfer protein)
- CPT1A (carnitine palmitoyltransferase 1A)
- CPT1B (carnitine palmitoyltransferase 1B)
- CPT2 (carnitine palmitoyltransferase 2)
- DGAT1 (diacylglycerol O-acyltransferase 1)
- DGAT2 (diacylglycerol O-acyltransferase 2)
- LIPA (lipase A, lysosomal acid type)
- LIPC (lipase C, hepatic type)
- LIPE (lipase E, hormone sensitive type)
- LIPF (lipase F, gastric type)
- LIPG (lipase G, endothelial type)
- LPL (lipoprotein lipase)
- MGLL (monoglyceride lipase)
- MOGAT1 (monoacylglycerol O-acyltransferase 1)
- MOGAT2 (monoacylglycerol O-acyltransferase 2)
- MOGAT3 (monoacylglycerol O-acyltransferase 3)
- MTTP (microsomal triglyceride transfer protein)
- P4HB (prolyl 4-hydroxylase subunit beta)
- PLB1 (phospholipase B1)
- PNLIP (pancreatic lipase)
- PNLIPRP1 (pancreatic lipase related protein 1)
- PNLIPRP2 (pancreatic lipase related protein 2 (gene/pseudogene))
- PNPLA3 (patatin like domain 3, 1-acylglycerol-3-phosphate O-acyltransferase)
- PNPLA4 (patatin like domain 4, phospholipase and triacylglycerol lipase)
- SLC27A1 (solute carrier family 27 member 1)
